Organism: Escherichia coli K-12
Source: Gene Ontology annotations
Aspect: biological process
Evidence codes: IBA biological aspect of ancestor; IEA electronic annotation; IMP mutant phenotype

Genes annotated directly (4):
- secA (protein translocation ATPase): involved in, IEA
- tolA (Tol-Pal system protein TolA): acts upstream of or within, IMP PMID:8416897
- tolB (Tol-Pal system periplasmic protein TolB): acts upstream of or within, IMP PMID:9701827 | involved in, IEA; IBA
- tolQ (Tol-Pal system protein TolQ): acts upstream of or within, IMP PMID:2651401 | involved in, IBA

GO term: protein import
The targeting and directed movement of proteins into a cell or organelle. Not all import involves an initial targeting event.
Identifier: GO:0017038
Synonyms: protein uptake
Parent terms: is a protein transport
